Disease: erythrokeratodermia variabilis
Species: Homo sapiens
Database: Alliance of Genome Resources disease annotations
Description: A skin disease that is characterized by areas of sharply demarcated, brown hyperkeratosis and has material basis in mutations in genes encoding for connexin channels proteins in the epidermis.
Identifier: DOID:0050467
Synonyms: EKV; EKVP; erythro et keratodermia variabilis; erythrokeratodermia figurata variabilis; erythrokeratodermia variabilis et progressiva; Mendes De Costa syndrome
Parent terms: is a monogenic disease; is a keratosis; is a Erythema; is a Genetic Skin Diseases
Child terms with annotated genes: MEDNIK syndrome (1); erythrokeratodermia variabilis et progressiva 2 (1); erythrokeratodermia variabilis et progressiva 3 (1); erythrokeratodermia variabilis et progressiva 4 (1); erythrokeratodermia variabilis et progressiva 5 (1); erythrokeratodermia variabilis et progressiva 6 (1); erythrokeratodermia variabilis et progressiva 1 (1)
Evidence codes: IAGP association of genotype and phenotype; IEA electronic annotation

Associated genes (4):
- GJA1 (gap junction protein alpha 1): implicated, IAGP PMID:25398053
- GJB3 (gap junction protein beta 3): implicated, IAGP PMID:10594760; IAGP PMID:22681493; IAGP PMID:25556823; 7 more | implicated via orthology, IEA based on Gjb3 (Mmu)
- GJB4 (gap junction protein beta 4): implicated, IAGP PMID:23037955; IAGP PMID:12648223; IAGP PMID:11017804
- PERP (p53 apoptosis effector related to PMP22): implicated, IAGP

Further genes annotated to more specific terms (4):
AP1S1, KDSR, KRT83, TRPM4
